# Age diabetes diagnosed 2976 raw

Organism: Homo sapiens
Source: Enrichr library UK Biobank GWAS v1
Set type: genes mapped to variants associated with a trait
Resource: https://www.ukbiobank.ac.uk/tag/gwas/

Genes (41):
- ADGRL2 (adhesion G protein-coupled receptor L2)
- BDP1 (BDP1 general transcription factor IIIB subunit)
- CDH11 (cadherin 11)
- CDK5RAP2 (CDK5 regulatory subunit associated protein 2)
- CDKL5 (cyclin dependent kinase like 5)
- CELF2 (CUGBP Elav-like family member 2)
- CFAP54 (cilia and flagella associated protein 54)
- CFAP95 (cilia and flagella associated protein 95)
- CIAPIN1 (cytokine induced apoptosis inhibitor 1)
- EPHB6 (EPH receptor B6)
- FOXB1 (forkhead box B1)
- HLA-B (major histocompatibility complex, class I, B)
- HLA-DQB1 (major histocompatibility complex, class II, DQ beta 1)
- IER3 (immediate early response 3)
- ITPR3 (inositol 1,4,5-trisphosphate receptor type 3)
- IZUMO1R (IZUMO1 receptor, JUNO)
- KDM4C (lysine demethylase 4C)
- KLRB1 (killer cell lectin like receptor B1)
- LPAR1 (lysophosphatidic acid receptor 1)
- MAS1L (MAS1 proto-oncogene like, G protein-coupled receptor)
- MEX3B (mex-3 RNA binding family member B)
- MICA (MHC class I polypeptide-related sequence A)
- MRPL1 (mitochondrial ribosomal protein L1)
- MYO5B (myosin VB)
- NFIB (nuclear factor I B)
- PRR23E (PRR23 family member E)
- PTPRT (protein tyrosine phosphatase receptor type T)
- RAB11FIP2 (RAB11 family interacting protein 2)
- RPP21 (ribonuclease P subunit p21)
- SAMD12 (sterile alpha motif domain containing 12)
- SGCD (sarcoglycan delta)
- SNX13 (sorting nexin 13)
- TENM2 (teneurin transmembrane protein 2)
- TH (tyrosine hydroxylase)
- TMEM18 (transmembrane protein 18)
- TNXB (tenascin XB)
- TOB1 (transducer of ERBB2, 1)
- TRIM32 (tripartite motif containing 32)
- TRIM39 (tripartite motif containing 39)
- ZBTB9 (zinc finger and BTB domain containing 9)
- ZKSCAN4 (zinc finger with KRAB and SCAN domains 4)
